Set: bicornuate uterus
Species: Homo sapiens
Database: Harmonizome dataset HPO Gene-Disease Associations
Description: The presence of a bicornuate uterus. (Human Phenotype Ontology, HP_0000813)
Link: http://compbio.charite.de/hpoweb/showterm?id=HP:0000813
Set type: phenotype
Association: gene-phenotype associations by mapping disease genes to disease phenotypes
Measurement: association by data aggregation

Genes (16):
- MNX1 (motor neuron and pancreas homeobox 1)
- GRIP1 (glutamate receptor interacting protein 1)
- ITGA8 (integrin subunit alpha 8)
- HNF1B (HNF1 homeobox B)
- FRAS1 (Fraser extracellular matrix complex subunit 1)
- TNXB (tenascin XB)
- RARB (retinoic acid receptor beta)
- STRA6 (signaling receptor and transporter of retinol STRA6)
- RET (ret proto-oncogene)
- ESCO2 (establishment of sister chromatid cohesion N-acetyltransferase 2)
- PAX2 (paired box 2)
- DHCR7 (7-dehydrocholesterol reductase)
- LRP2 (LDL receptor related protein 2)
- SETBP1 (SET binding protein 1)
- SF3B4 (splicing factor 3b subunit 4)
- FREM2 (FRAS1 related extracellular matrix 2)
